Organism: Xenopus laevis
Source: Xenbase phenotype annotations

Genes whose perturbation gives this phenotype (2):
- rmnd5a.L (required for meiotic nuclear division 5 homolog A L homeolog): morpholino injection PMID:35543155
- rmnd5a.S (required for meiotic nuclear division 5 homolog A S homeolog): morpholino injection PMID:35543155

Phenotype: abnormal brain
Abnormality of brain.
Identifier: XPO:0100169
Synonyms: abnormality of brain
